Enzyme unspecific (Enz)
Therapeutic Target Database, successful target



Drugs by highest clinical status
Approved: Glutathione (modulator); Desoxyribonuclease (modulator)
Phase 2: HTI-101 (antagonist); VT-1129 (inhibitor)
Phase 1/2: ASC-101 (modulator)
Phase 1: BXCL702 (inhibitor)
Terminated: NZ-1002 (modulator); A-11259 (inhibitor); SRI-3072 (inhibitor); GW-278884 (modulator); BM-13677 (modulator); A-364 (inhibitor); APC-6336 (inhibitor)
Investigative: A-76341 (modulator)
